HOXD1 (homeobox D1)
Homo sapiens, ChEA3 tissue library, hematopoietic

Content: genes co-expressed with the factor in samples of this tissue

Co-expressed genes (300):
KB-1410C5.1, OR5BQ1P, RP11-378I6.2, BOD1P2, USP17L12, USP17L19, RP11-218C23.1, OR2T7, RP11-776A13.2, ELL2P4, TSPY15P, RP11-47A17.2, RP1-43O17.1, NTF6G, AC114812.5, CDY3P, RP11-719K4.7, POM121L8P, OR4C48P, OR5H2, PDGFRL, AE000660.21, RP11-402P6.2, RP11-286B5.1, E2F4P1,
RP11-583F24.3, CTD-2533K21.3, RTL1, GSTA11P, AC013467.1, CTB-161M19.2, OR2AI1P, RP1-203C2.4, CUX2P1, OR7E161P, RP11-89B16.2, CLDN24, APLN, AC255093.1, RP11-342A23.1, INS-IGF2, SLC25A20P1, RBM43P1, RP11-601H16.1, RP11-314N2.2, OR56A4, MRPL35P4, CTD-2105E13.6, RPTN, NAT2,
AC108059.4, FATE1, GRXCR2, RCC2P5, SALL1P1, OR5BA1P, AC004159.1, LL22NC03-123E1.5, SPATA31D5P, RP11-392A14.9, REXO1L2P, RETNLB, RESP18, PDCD5P1, CTBP2P3, TMC5, HMGB4, ARMS2, CEND1, KRT8P35, KLF17P1, CHCHD3P1, AC004066.2, PRAC2, MOGAT2,
RP11-440D17.6, C19orf48P, OR10T1P, RP11-107P7.6, DKKL1P1, SOD1P2, SLC9A3P2, CTD-3222D19.2, SCAND3, CNTNAP3P2, TCP10L, PCDHGA11, AC092638.2, RP11-428P16.2, SSR1P2, RP11-1137G4.5, CH17-164J11.1, CHST1, CALB1, RP11-701H24.9, CTBP2P2, RP5-1059H15.1, OR8A2P, AC003005.4, AC112198.1,
MYADML2, RP11-375D13.1, U82671.8, CSKMT, OR9I1, AF121897.4, RIOK3P1, OR5AC4P, ASB10, FETUB, OR5D3, RP11-423F24.3, UBE2V2P4, PRAMEF12, ISX, AC006548.26, ZNF285BP, EDN1, LRP1B, LRIG3, AC138649.1, USP17L21, ATP4B, RABGGTB, AMER1,
OR52B4, GBP1P1, CDC42EP5, VN1R79P, PCDHA6, OR55B1P, SPATA31F3, FOLR1, RP11-313I2.5, PRSS50, CYP4F24P, RASSF10, PCDH1, RSL24D1P1, RP11-583F24.4, OR6Y1, DDX3P3, PCDHB10, CMYA5, OR5BT1P, TUBB8P3, OR2T11, ESM1, ZBED1P1, TM4SF18,
SLC25A39P2, NDUFS7, OR51T1, PPP1R2P2, SLC17A2, DOCK9, CDH5, TRIM60P13, KRTAP10-4, FOXS1, VN1R3, SOX18, MTND1P28, TMEM235, MEGF10, TMEM107, RP11-97C18.1, CDY2A, RP11-541E12.1, OR6C68, DGAT2L6, AWAT1, CGB5, RBM22P12, FGFR3P1,
RP11-355K23B.1, OR5H15, ZNF70P1, CTD-2375G15.1, CYP2C60P, MTATP6P23, RP11-451F20.1, SPSB1, PLEKHB1, MTUS1, CLDN5, CCT6P4, RP11-456N14.6, BMP4, REG1CP, RP11-747H12.4, ST8SIA2, SLC25A5P9, RP11-655B23.1, RP11-864G5.8, RP11-267D19.2, CLEC14A, OR5K1, SNHG32, NUAK1,
ART5, OR56B1, OR4A48P, HMGB3P13, RP11-424C20.2, KIAA1549L, AC136616.1, WDR74, OR6A2, TXNRD2, TAAR4P, HYAL2, SPATA31D2P, HES7, TBX18, SNAP25, SELE, OR4K12P, SIAE, GARIN1B, CLUHP1, PCDHAC2, DCHS1, PRUNE1P1, CCNQP2,
HTR1B, GAPDHP38, NRCAM, RP11-93I21.2, PPIL1P1, MARK1, RP11-566K19.11, ZNF962P, RP1-212G6.4, HIGD1C, BNC1, TAF1D, RP11-758I14.2, DOCK4, SLC5A9, MMP1, OTOL1, ALG1L7P, SPRR3, CTC-278L1.1, C12orf57, RP11-20I23.1, P2RX2, FDCSP, RP11-719N22.1,
CELF5, RP11-444B24.2, AC073465.1, VWF, AC093724.2, NOP56, GDF2, FAIM2, RP11-462H3.2, RPL27P12, PCNX2, RASIP1, BMX, ECE1, RNF112, SYCP3, ST13P2, AC027682.1, SGCE, PCDH10, SLC38A6, SNAP91, PDGFB, CABP5, TSPAN18,
PHF21B, ECSCR, PHYHIPL, RP11-322E11.6, STMN2, SNRPBP1, RPL6P21, PCDHA8, ARHGEF28, CNTFR, ASAH2, NEFL, MCAM, TFAP2B, INA, RGS5, UBAP2, MAB21L1, MARCHF11, CHST8, L1CAM, EFEMP1, TRIM67, SHC3, HAND2
